regulation of vascular endothelial growth factor signaling pathway
Canis lupus familiaris, Gene Ontology annotations

Any process that modulates the frequency, rate or extent of vascular endothelial growth factor signaling pathway.

Identifier: GO:1900746
Synonyms: regulation of vascular endothelial growth factor signalling pathway; regulation of VEGF signaling; regulation of VEGF-activated signaling pathway
Parent terms: is a regulation of signal transduction; is a regulation of cellular response to vascular endothelial growth factor stimulus
Regulates: regulates vascular endothelial growth factor signaling pathway
Child terms with annotated genes: negative regulation of vascular endothelial growth factor signaling pathway (5); positive regulation of vascular endothelial growth factor signaling pathway (5)
Aspect: biological process
Evidence codes: IBA biological aspect of ancestor; IEA electronic annotation

Genes annotated directly (2):
- CD63 (CD63 molecule): involved in, IBA; IEA
- TSPAN32 (tetraspanin 32): involved in, IBA

Further genes annotated to more specific terms (10):
- GREM1 (gremlin 1, DAN family BMP antagonist)
- CADM4 (cell adhesion molecule 4)
- ANGPT1 (angiopoietin 1)
- ITGA5 (integrin subunit alpha 5)
- EMILIN1 (elastin microfibril interfacer 1)
- PROX1 (prospero homeobox 1)
- DAB2IP (DAB2 interacting protein)
- VTN (vitronectin)
- CCBE1 (collagen and calcium binding EGF domains 1)
- PIK3CB (phosphatidylinositol-4,5-bisphosphate 3-kinase catalytic subunit beta)
